Organism: Homo sapiens
Source: Harmonizome dataset GO Cellular Component Annotations 2023
Set type: cellular component
Association: gene-cellular component associations from curated gene annotations
Measurement: association by literature curation

Genes (16):
SNRPGP15, PRPF39, SNRPG, SNRPN, SNRNP70, LUC7L, SNRPB, SF3A2, LUC7L3, PRPF40A, PRPF40B, LSM7, SF3A1, SF3B1, U2AF2, LUC7L2

Gene set: prespliceosome
A spliceosomal complex that is formed by association of the 5' splice site and the branch point sequence with specific snRNPs. The prespliceosome includes many proteins in addition to those found in the bound snRNPs. Commitment to a given pair of 5' and 3' splice sites occurs at the time of prespliceosome formation. Prespliceosome complexes are not active for splicing, but are instead an early step in the assembly of a spliceosomal complex. (Gene Ontology, GO_0071010)
Link: http://amigo.geneontology.org/amigo/term/GO:0071010
